# harmalol

Organism: Homo sapiens
Source: DSigDB
Evidence: PubChem bioassay activity

Targets (3):
- BLM (BLM RecQ like helicase): Potency 39.8107 uM
- CYP1A2 (cytochrome P450 family 1 subfamily A member 2)
- TDP1 (tyrosyl-DNA phosphodiesterase 1): Potency 26.6086 uM
